Gene set: heart
Species: Homo sapiens
Database: Harmonizome dataset ProteomicsDB Cell Type and Tissue Protein Expression Profiles
Description: 1: A hollow muscular organ of vertebrate animals that by its rhythmic contraction acts as a force pump maintaining the circulation of the blood. 2: A structure in an invertebrate animal functionally analogous to the vertebrate heart. (BRENDA Tissue and Enzyme Source Ontology, BTO_0000562)
Set type: cell type or tissue
Association: protein-cell type or tissue associations by differential expression of protein across tissues and cell types
Measurement: protein expression by mass spectrometry

High expression (100):
SLC25A4, ACO2, ATP5F1A, MGST3, UQCRC1, NNT, SDHA, NDUFB9, NDUFV1, SUCLA2, UQCRC2, DLD, NDUFS1, ATP5F1B, NDUFS2, SLC25A12, COX4I1, DECR1, PDHA1, NDUFV2, IDH2, CS, NIPSNAP2, PDLIM5, GYS1,
MT-CO2, GOT1, ATP5F1C, CYC1, OGDH, ATP5PB, NDUFA10, ACADVL, COQ9, HADHA, NDUFB4, HADHB, MDH1, PDHX, NDUFA9, ATP5F1D, HADH, ACAT1, SUCLG1, TPM1, ATP2A2, NDUFA13, ACADM, NDUFS3, NDUFA6,
SDHB, MT-ND4, UQCRB, ACAA2, NDUFA8, SLC25A11, ATP5PO, NDUFS6, HSDL2, GOT2, LDHB, FH, USP8, MT-ATP6, NDUFA5, NDUFA12, ATP5MG, CYCS, NDUFB10, NDUFS8, UQCRQ, ETFA, ALDOC, ATP5MK, COXFA4,
CISD1, NDUFS5, NDUFB7, ATP5ME, OXCT1, DLAT, PDHB, DLST, NDUFB1, MCCC1, ECI1, PFKM, DBT, ATP5PD, NDUFS7, ETFB, IDH3A, COX5A, NDUFA11, SOD2, ECH1, JUP, NDUFA2, BCKDHB, ECHS1

Low expression (814):
PEX14, ERO1A, DPP3, ATP6V1C1, EIF3H, STAT1, CIAO1, ACLY, ISG15, UGGT1, NAPG, NCLN, EDC3, SYVN1, SND1, NSF, SEC23B, TAOK3, TCOF1, STIM1, TRIP11, PTPN1, HDGF, OSBPL9, TRMT6,
WDR12, DPM1, ALG5, KHSRP, COG5, ADISSP, SEC31A, ATP6V1B2, NPM1, COG4, WDR36, CDK7, COG2, TPD52, PDCD6IP, PNP, OS9, AHSA1, THYN1, GOLGA2, SRP72, EIF3A, TOR1A, UCHL5, SRP19,
ESYT1, MAGT1, YARS1, USP19, TARS1, SUMO1, LEO1, RBM42, BAZ1B, PPA1, VTI1B, GEMIN4, PRRC1, GPKOW, PMM2, PPIL4, NUCLEOLIN, PDS5A, SF3A3, RTN4, RNPEP, CNOT11, ATIC, PSMD1, HNRNPL,
MANF, GARS1, LMF2, USO1, TMX1, POR, PTRH2, ATP6AP2, NMT1, CARS1, IQGAP1, GMPR2, CLPTM1, DHX15, MAN2A1, CMTR1, SRPRB, ADRM1, EPRS1, TRIM25, GMPPA, EIF2S1, SCYL2, TTLL12, UBR4,
TMEM214, U2AF2, SET, KARS1, ESF1, GCLM, NIF3L1, FDXR, TAF15, NOL6, DDX5, SNX2, COPB2, SNU13, FKBP4, ARPC5, TTC1, TIGAR, RBM12, PDXDC1, SNAPIN, PPIB, PRPSAP1, STX5, CHD1L,
SF3A1, CAPZA1, SRSF3, SLC3A2, HEATR1, RAD23B, ORC4, CHORDC1, ARMC10, AIP, CCDC47, NARS1, FASN, CLPTM1L, HARS1, KDSR, ACSL3, RPS6KA1, G6PD, RAB8A, FKBP8, PYCR2, CLINT1, PSMD2, TKT,
WDR11, NUDC, TXLNA, VARS1, COPA, HSP90B1, UFM1, NUP37, RDH11, EIF3L, POP1, CRKL, NOSIP, DRAP1, WAPL, HM13, SSR3, IMPDH1, CCDC25, ERH, ARL6IP1, GOLGA5, PPP4R3A, EIF4B, STRAP,
CD2AP, UFD1, SEPTIN9, ATL3, DYNC1LI2, BOP1, PSMG1, PPAT, PDCD6, CCT3, ZMPSTE24, PDIA4, RTF2, TMEM109, PSMC6, RBM17, PREB, DHX16, USP24, STK10, AP2S1, POLR1D, ERP29, YKT6, TBL3,
CLTC, ACTR2, EIF4G1, ADI1, RPS3, DNAJB11, MAPK1, RPL18A, CUL4B, MAT2A, PTP4A2, DNAJB1, KHDRBS1, EIF5B, CWF19L1, AUP1, CLPB, SSR1, WASHC5, SFPQ, ZW10, RETREG3, HDGFL2, PGM2, ATP6V1G1,
CHMP4B, VAPA, GNPNAT1, SEC61B, TRIM28, RECQL, MESD, PA2G4, TOR1AIP2, NUP50, RPL10A, LMAN2, STK24, FASTKD2, AP3B1, PSMG3, SEH1L, WASF2, HNRNPR, MTHFD1L, DIMT1, UPF2, DUT, STX12, UPF1,
TMED7-TICAM2, S100A11, CAP1, IKBKG, IMPDH2, ATP6V0D1, ATXN2L, PFDN5, NPLOC4, SCAMP3, TOR1AIP1, DDX21, GOPC, ATP13A1, TIMM13, TMEM205, GRWD1, PTBP1, MVK, HNRNPU, ABCF2, ANAPC1, NIFK, DDX24, POLR2G,
TNPO1, DERL1, GET4, VKORC1L1, NUP160, PPP6C, SUB1, MYDGF, DIS3, WDR43, SPG21, CLPP, SYPL1, DR1, TMEM43, ATP6V1A, CAPG, BTAF1, SDF2L1, STT3A, PICALM, VPS50, PPP1CA, DARS1, PDAP1,
DHX9, DNAJC5, PRKDC, CIAPIN1, DIAPH1, EIF3K, CDC37, EIF3I, EIF2B2, MAPRE1, TMED2, SLC25A22, DTD1, HYOU1, SETD3, PPIH, PDCD11, STX4, TTC27, AAMP, GCN1, MTPN, NANS, ARCN1, SPCS3,
COMMD8, PABPC1, MAPK15, SRSF1, DBNL, TWF1, RAB3GAP1, CBL, COPG1, BRAT1, LAMTOR1, UBA6, STK26, PTPA, GSPT1, EIF2S2, TIAL1, RPL15, UBE3C, TRIM56, CLIP1, MGST1, CACYBP, OVCA2, FLNB,
CCNK, SFN, FAM120A, PPT1, GAPVD1, EPS15L1, EIF3G, PRKCD, INTS4, PSMC2, TPT1, RBM27, SRRM1, PCNA, EIF3B, TPMT, RSL1D1, TRMT1, ZNF622, OSBPL8, TRMT112, COPE, GPN1, RPL6, TXNDC12,
SNRPA1, RPN2, SRSF11, SRM, CDC27, RRM2B, RP2, CUL3, ATG3, ATP1B3, NT5DC1, AARS1, PITPNB, RANBP1, WDR3, SYMPK, ATP6V1H, TBC1D9B, PHAX, TELO2, PRKRA, STAMBP, STXBP3, LOC102725214, STIP1,
CTSA, SEC62, TRIP4, HNRNPAB, PFDN2, PGRMC1, POLD1, ZFPL1, SHMT2, ARFIP1, SOAT1, HACD3, HNRNPUL2, ATP2C1, TKFC, OXR1, CDK9, FUBP3, AKAP8, PCNP, PAXBP1, AP3M1, LAMP1, PTGES3, TPR,
SEC24C, IPO4, EIF2B3, MORC2, SF1, UFC1, RHOC, INPPL1, SRP68, LASP1, PPM1A, DNAJC3, TMED5, ECPAS, ARFGAP1, LOC102724985, HEXB, MRI1, USP7, SACM1L, VPS26B, SEPTIN6, UFL1, LARP4B, ATG5,
RAB10, EIF4G2, PAICS, DNAJC2, XRCC6, MAT2B, HSPE1, MTDH, MARS1, ELAVL1, RPL21, LEMD3, PRPF19, GFPT1, GSK3A, CAPN1, ZC3H15, SRPK1, PNO1, EIF4H, LARP1, MAN2B1, LYAR, BID, DCP1A,
RAB6A, FLII, DHRS7, HNRNPH1, CNOT7, BUB3, TCP1, MOGS, GMPPB, RPN1, NOC2L, UBR5, NCK1, TGOLN2, XPOT, ATP6V1E1, HSPA4, CDK5, UBQLN1, MLEC, ARFGEF1, EDC4, COPZ1, EEF1G, CDK5RAP3,
ARHGDIA, VPS33B, NRDC, UTP20, HNRNPM, PSME4, CAND1, KPNB1, KIFBP, POLR1B, GORASP2, RPL7A, MRPS9, SEC11A, SRP54, AAAS, MRPS18B, RRP12, PDXK, EWSR1, AP1G1, CD2BP2, NUCB2, FAF2, SEC22B,
MTA2, UBXN1, PSMD13, NUDCD2, PEDS1-UBE2V1, RBM39, SCFD1, NUP155, APMAP, SRA1, WASHC4, MAP2K2, NSDHL, RRP15, RPL23A, AGO2, PDCL3, SNAP23, APRT, DDX17, AIMP1, ZC3H11A, ARF5, CSE1L, THOC5,
RPS12, PRPSAP2, SHC1, LRWD1, RRP1, SMARCD2, EEF1E1, CHID1, GPD2, SNRPD2, CHMP4A, CNBP, LSM4, SCAMP4, DHCR7, PSMD3, GDI2, SEPTIN7, SCP2, TXNRD1, PDCD5, MED1, PSMD12, TM9SF4, RABGGTB,
FLNA, RPIA, MACROH2A1, SLC27A4, KIF5B, HINT1, LSM6, GANAB, SGTA, MYH9, EIF2B1, EMC2, OSTF1, ANAPC7, SMN1, SUPT5H, TARDBP, TOMM40, DNAJC7, SH3BGRL, CSNK2B, DDX1, HNRNPUL1, TDRKH, PEF1,
HEATR5B, RMDN3, SRSF7, SEC24A, APIP, SNX5, IDE, DDX27, AP2B1, ESYT2, USP10, MCFD2, XRCC5, HMGB1, EIF3C, PELO, TMEM33, COMT, TSLIG3A, GSS, RPL18, NONO, PAK2, ARAF, MON2,
RPL4, RNMT, EEF1B2, HNRNPA3, TBL2, ARPC1B, ODR4, GOSR1, VRK1, RNF213, NUP93, RPL37A, TSFM, ARHGEF1, THOC1, LOC102724594, SF3A2, CBR1, UBA1, PSMF1, EIF2D, GALNT2, SSU72, ABCF1, GAR1,
NSUN2, RTRAF, DDOST, MYBBP1A, OAT, LEMD2, TOMM34, CCDC6, KLC1, SPCS2, CMPK1, ACOT7, SMPD4, CYRIB, PSMC5, TM9SF2, RPL11, XPO1, LARS1, SURF4, RPL35A, CLIC1, REPS1, TBC1D5, EIF5,
ILF3, PPP6R3, MCTS1, GALE, HSP90AB1, API5, PBDC1, NCBP1, SRI, CLTA, TMED9, SLC25A1, RPP30, OTUD6B, RPL26, TMED4, RAB7A, NUDT21, RPL8, LMNB1, BRIX1, SUGT1, NAT10, BCAP31, NOP2,
CHMP2A, ASCC3, PES1, HUWE1, GTPBP4, SNX1, RNF20, GOLGB1, TXNDC5, CDK12, PGLS, WARS1, SHTN1, LTA4H, RNF40, PPP1R10, RAC1, WNK1, MSI2, BAG6, UBE2I, NT5C3A, SSR4, TUBA1C, RRP1B,
UBA2, ARF6, TAOK1, UBE2M, TRAF2, CDC5L, CMAS, TJP2, PFDN1, RPS14, HNRNPA1, USP14, THUMPD1, GLOD4, ABI1, ADSS2, RPS9, SFXN1, LYPLA2, RBM25, RPL10, MPG, DDX18, AGPS, DDI2,
RAE1, ACACA, ADK, HNRNPH2, QARS, EEF1D, PSMD11, SEPTIN2, THOP1, SERBP1, BYSL, BMS1, TRAM1, SSB, RCC1, RPLP2, NPTN, SRPRA, SQSTM1, AGFG1, RRBP1, RPS15A, ABCD3, FKBP2, CCT8,
TPD52L2, LUC7L, HEXA, RNF114, TXNDC9, PDE12, CNPY3, LMAN1, THEM6, RAB1B, CCT7, EIF2S3, GLS, WDR82, EBNA1BP2, TCEA1, ALDH1B1, PRKCSH, HNRNPD, ASPSCR1, IRF2BP2, HNRNPF, PCBP2, MCMBP, PCBP1,
PRKAA1, ARMC6, EBP, ARL1, HDLBP, RRS1, MARK3, PPWD1, RPS27, THOC3, PAPOLA, LAS1L, ZC3H4, UAP1
